Organism: Homo sapiens
Source: Harmonizome dataset DisGeNET Gene-Disease Associations
Set type: disease
Association: gene-disease associations curated from genetic association studies
Measurement: genetic association by data aggregation from genome-wide association and other genetic association studies

Genes (7):
FLNB NXF1 SEC14L2 TAC1 TACR1 TKTL1 USO1

Gene list: Chronic Postoperative Pain
Link: https://www.disgenet.org/browser/0/1/0/C2074900
